Organism: Homo sapiens
Source: ScType database
Tissue: Brain

Expressed markers (4):
- NES (nestin)
- PROM1 (prominin 1)
- SOX2 (SRY-box transcription factor 2)
- SOX9 (SRY-box transcription factor 9)

Cell type: Neural stem cells, Brain
